Organism: Drosophila melanogaster
Source: Alliance of Genome Resources curated wild-type expression

Genes expressed here (11):
- klu (klumpfuss): (embryonic stage 11, immunohistochemistry) PMID:9192868
- ey (eyeless): (embryonic stage, immunohistochemistry) PMID:26975248; (larval stage, immunohistochemistry) PMID:26975248
- HGTX (HGTX): (embryonic stage 10, RNA in situ) PMID:12128210; (embryonic stage 11, RNA in situ) PMID:12128210
- jumu (jumeau): (embryonic stage 10, immunohistochemistry) PMID:10887088
- eve (even skipped): (embryonic stage, immunohistochemistry) PMID:26975248
- D (Dichaete): (embryonic stage, immunohistochemistry) PMID:26975248; (larval stage, immunohistochemistry) PMID:26975248
- hkb (huckebein): (embryonic stage 10, RNA in situ) PMID:11071757; (embryonic stage 9, RNA in situ) PMID:11071757; 4 more
- vg (vestigial): (embryonic stage, immunohistochemistry) PMID:26975248; (larval stage, immunohistochemistry) PMID:26975248
- ind (intermediate neuroblasts defective): (embryonic stage 9, northern) PMID:9832510
- Dbx (Dbx): (embryonic stage, immunohistochemistry) PMID:26975248; (larval stage, immunohistochemistry) PMID:26975248
- svp (seven up): (embryonic stage 11, in situ reporter) PMID:1295739

Structure: neuroblast NB4-2
Neuroblast that delaminates at S2 in the intermediate column and, in thoracic and abdominal segments, produces the RP2 motorneuron, which innervates muscles 2, 9 and 11, and the cousin of RP2 motorneuron (CoR), which innervates muscles 26, 27 and 29 (Schmid et al., 1999; Birkholz et al., 2013). It also generates around 19 interneurons (Schmid et al., 1999). In the embryo, one of these cells can be found in each hemisegment from S1-A9 (Birkholz et al., 2013; Urbach et al., 2016). In the larva, it resumes proliferation in all thoracic segments (Lacin and Truman, 2016). The neurons that develop from this neuroblast after larval hatching form postembryonic lineage 13 (Lacin and Truman, 2016).
Identifier: FBbt:00001389
Synonyms: lineage 13 neuroblast; lineage NB4-2 neuroblast; NB 13; neuroblast 13; neuroblast NB4-2
Parent terms: is a stage 2 neuroblast; is a segmentally-repeated neuroblast
